Phenotype: increased mannose-specific flocculation
Species: Schizosaccharomyces pombe
Database: PomBase single-locus phenotype annotations
Description: A cell adhesion phenotype observed in the vegetative growth phase of the life cycle in which mannose-specific flocculation is increased. Mannose-specific flocculation is the non-sexual aggregation of cells, mediated via the binding of cell wall proteins on one cell to mannose residues on the other, and when it is increased cells adhere to each other more strongly or to a greater extent than normal.
Identifier: FYPO:0003319
Synonyms: increased cell-cell adhesion involved in mannose-specific flocculation; increased mannose-specific flocculation during vegetative growth
Parent terms: is a abnormal cell adhesion during vegetative growth

Genes whose perturbation gives this phenotype (1):
- gms1 (Golgi UDP-galactose transmembrane transporter Gms1): gms1delta (deletion, Other) PMID:9125114
